ubiquitinyl hydrolase activity
Homo sapiens, miEAA, miRPathDB GO Molecular function mature

microRNAs (1):
hsa-miR-877-5p
